Organism: Homo sapiens
Source: Harmonizome dataset GAD Gene-Disease Associations
Set type: disease
Association: gene-disease associations curated from genetic association studies
Measurement: genetic association by data aggregation from genome-wide association and other genetic association studies

Genes (8):
PPARA, BDKRB2, PPARGC1A, APOE, PPARD, ADRB2, ACTN3, AMPD1

Gene set: elite runners
disease cluster belonging to disease group other (Genetic Association Database)
